Set: pancreas development (GO:0031016)
Species: Danio rerio
Database: FishEnrichr library GO Biological Process 2018
Set type: genes annotated to a Gene Ontology biological process

Genes (51):
dhps, sox9b, atr, aldh1a2, ptger4a, septin6, ppdpfa, spaw, jag1b, rdh1, ptgs1, ehmt2, dnmt1, shha, dhrs9, rpl3, ptf1a, wnt2bb, gata5, cdx1b, rpl6, nphp4, jag2b, trpm7, sart3,
fgf10b, grk5l, hoxc8a, nr5a2, hnf1ba, pes1, rab23, sbds, odad3, notch1a, ppdpfb, nav3, isl1a, fgf24, cyp26a1, tbxta, nup54, tbx16, cdx1a, ptgs2a, ddx46, bmp4, ikzf5, hdac1, apc,
rargb
